# TG(14:1(9Z)/18:1(11Z)/20:5(5Z,8Z,11Z,14Z,17Z))

Organism: Homo sapiens
Source: Harmonizome dataset HMDB Metabolites of Enzymes
Set type: metabolite
Association: protein-metabolite associations by manual literature curation
Measurement: association by literature curation

Genes (34):
LIPF LIPC APOA1 CPT2 CES1 SLC27A1 CETP MOGAT2 PNPLA3 MTTP DGAT1 LPL CD36 MOGAT1 CPT1A DGAT2 LIPG LIPE P4HB APOA4 PNLIPRP1 MOGAT3 CPT1B APOC3 PNPLA4
PNLIPRP2 PNLIP APOE CEL APOB APOA5 LIPA MGLL PLB1

Link: http://www.hmdb.ca/metabolites/HMDB47950
